Organism: Homo sapiens
Source: miEAA, NPInter mature

microRNAs (47):
- hsa-miR-10a-3p
- hsa-miR-10b-3p
- hsa-miR-1202
- hsa-miR-1226-3p
- hsa-miR-1233-3p
- hsa-miR-1243
- hsa-miR-1248
- hsa-miR-1256
- hsa-miR-1285-3p
- hsa-miR-135a-3p
- hsa-miR-141-3p
- hsa-miR-146b-3p
- hsa-miR-1470
- hsa-miR-194-5p
- hsa-miR-202-3p
- hsa-miR-221-3p
- hsa-miR-25-3p
- hsa-miR-27a-3p
- hsa-miR-27b-3p
- hsa-miR-298
- hsa-miR-3125
- hsa-miR-3128
- hsa-miR-3141
- hsa-miR-3202
- hsa-miR-331-3p
- hsa-miR-339-3p
- hsa-miR-367-3p
- hsa-miR-379-3p
- hsa-miR-4290
- hsa-miR-4294
- hsa-miR-4303
- hsa-miR-4329
- hsa-miR-466
- hsa-miR-494-3p
- hsa-miR-501-3p
- hsa-miR-504-5p
- hsa-miR-548x-3p
- hsa-miR-562
- hsa-miR-587
- hsa-miR-612
- hsa-miR-619-3p
- hsa-miR-631
- hsa-miR-642a-5p
- hsa-miR-744-3p
- hsa-miR-769-3p
- hsa-miR-802
- hsa-miR-98-5p

microRNA set: PSMB2
